SUP-B15
Homo sapiens, Harmonizome dataset Klijn et al., Nat. Biotechnol., 2015 Cell Line Gene Expression Profiles

disease: acute lymphoblastic leukemia (Cell Line Ontology, CLO_0009161)

Set type: cell line
Association: gene-cell line associations by differential expression of gene across cell lines
Measurement: gene expression by RNA-seq

High expression (1498):
SLC25A30, PCDH12, GAB1, TOP2B, SP4, SAP30L, RCBTB1, PAN3, ABHD17B, GRID2IP, PPHLN1, MYO18A, EDEM1, FRMD4B, DAGLB, SSBP2, TTF1, TBC1D31, HIVEP2, TTC7A, PARP1, SH2D3C, IL12RB2, IKZF2, RSBN1,
LAT2, ZCCHC7, CDK9, SLC35E3, CC2D2B, RASD1, RAG1, UHRF1, LOC100129931, TBC1D14, LEMD3, MACROH2A1, PRDX1, ZNF22, PHF11, CHST15, PSMA6, STT3B, NIPSNAP3A, OFD1, COLQ, ZHX2, SETDB2, B3GNT2, DOCK11,
TIAM2, LRRC8C, TBX21, PPIP5K2, STK38, UBXN11, DTL, SMARCA5, MSH6, TBKBP1, PRKCE, PAG1, NEURL1B, VPS13B, GLE1, SLIT2, SNX2, UBASH3B, NAV1, TRIM38, QRSL1, ZNF100, HPS4, GSDME, NRIP1,
STK39, CNOT6L, LINC00539, ELFN2, POLH, NCAPH, INAFM2, AMMECR1, DRC8, ZNF608, ZNF124, RPLP0, ZNF22-AS1, HAUS1, DISP1, ZNF670, STAU2, ARHGAP19-SLIT1, MED30, MYB, NCOA2, RNF130, SEMA6C, GPR146, TARBP1,
RAG2, ENTPD1, INTS7, CBFB, TCF12, PIKFYVE, TLE4, ZNF107, PTGER4, ZNF253, TRIM13, PIK3CD, PRKACB, MDM2, BMP2K, HERC2P9, NIPSNAP3B, MT1X, PGM2, SOCS2, ZNF69, MIR630, DENND6A, PIK3AP1, CTDSPL2,
INSR, HCP5, ZNF669, SNX7, RB1, TUBA8, TBC1D10C, KCNRG, PDE7A, DENND3, MTF2, CEP68, TRIM78P, RAPSN, CDCA7, FPGS, SETD2, TRIM5, BUB1B, CMTM1, HASPIN, KIF15, LRRC70, ZNF493, LPAR6,
PAN3-AS1, MED9, OBI1, GANC, SETX, FAM241A, SDHAP1, KDM3B, ZNF84, SPACDR, APPL1, GMFG, FHIT, NLRC5, ZNF738, LAPTM5, LDLRAD4, SNRK, ARHGAP19, TRAF3IP2, CENPC, AMOT, ECT2L, TAPT1, FBXL5,
CPNE2, DCK, ELK4, RRM2, SUN2, PDS5B, CMTM8, PNPLA7, ARHGEF6, SAXO4, LOC401127, LOC286367, GUSBP11, ZNF91, GINS3, LOC649330, TRPM2, CCDC81, MIS18BP1, CAPN11, ZNF430, HNRNPCL1, PLK4, STX8, KNL1,
CHN2, ZBTB24, ZNF442, DDHD1, ARID5A, SEC63, ENG, LOC100288798, TSLIG3B, PPM1F, NPIPB4, LBR, CNOT2, ZDHHC17, ZNF254, TOP2A, TMPO, MMACHC, RUMY1, CBX5, PHF20L1, ZNF85, LOC100506679, MIR600HG, LOC645405,
ZNF273, DIAPH1, HESX1, ZNF184, ZNF701, CEP152, ZNF624, RTN4RL2, TNFSF4, C3orf62, GRK2, TBC1D5, CDK14, HERC2P2, NPIPB5, PARP16, PAIP2, TSNAX-DISC1, AOX2P, ARID5B, GABPB1, PDS5A, ROCK1, C1orf54, ENTPD1-AS1,
PUM2, SMYD2, ZNF93, STK26, TPT1, ZNF670-ZNF695, PPM1B, CCND3, RTF1, STRBP, GNG7, LMNB1, CEP135, PSTPIP2, CDK6, UBA7, PTPN7, SRRD, TRIM66, ADGRA3, SREK1IP1, TMEM70, NNT, SCARF1, ZNF117,
SNRNP48, BSX, LYRM7, DISC1, PXK, CDS2, TASOR, FYTTD1, NASP, NGLY1, SCML2, RIOK2, GPATCH11, CMA1, LOC100506606, NAE1, PTPN14, CASP8AP2, ZNF225, TLR1, KIAA1143, CD164, FAIM, N4BP2L1, ARHGAP11B,
ARHGDIB, MND1, LOC100130428, CKAP2L, ORC6, HSD17B12, NUSAP1, HMGB1, BMS1P20, APAF1, PALD1, USP38, FLRT1, SEMA4D, CNOT8, ZGRF1, ANKLE2, ZCWPW2, MIR3618, DTNBP1, ZNF137P, PTK2B, LRRFIP1, PPP3CC, CIMIP7,
ZNF766, DLEU2, ZBED3-AS1, ARID1B, ITGA9, TENT2, ZSCAN2, BACH2, MIR548D1, ZNF763, LOC100286925, PHF6, OCLM, PIAS2, SNX16, STARD7-AS1, MIR600, KIF11, IRAK4, VPS13C, POLE, LOC100130950, ZNF443, NSMCE4A, AP4E1,
PDZD7, PSMB9, ZNF480, MIR548AA1, ZNF439, GLRX, MIR4701, CARINH, FOXP1, CFAP410, TRIM22, LRCH1, SYNCRIP, LIMS1, PSMB8-AS1, SCMH1, CSF1R, ZNF616, CHEK1, RBL2, ELOC, ABCB10, RFC1, TAS2R20, ZNF230,
ZNF695, HMGN5, POLD3, SCIMP, LEPROTL1, CENPH, CNST, C11orf16, BAZ1A, BAG5, TCF3, WIPF1, PRH1, TBC1D1, SNORA17A, LMBR1L, DCP2, PBRM1, CRADD, INO80, PTPN18, TERF1, SLC23A1, ADAM1A, SMIM8,
L3MBTL3, ZNF519, LOC100507419, ZNF773, DCLRE1C, MYCBP2, SNORD60, MIR4271, TTLL1, PI4K2B, MEGF11, ZBTB10, SNORA50A, MIR4746, DEAF1, RAD51D, CEP85L, ZNG1E, SMARCE1, PCLAF, LARS1, APOL3, LOC389765, PACC1, AEBP1,
ZNF675, SEPTIN6, CCDC162P, SNORD42B, LOC143188, DEPDC1B, CCDC121, RFC5, ZNF26, ZNF792, EPRS1, SNORA72, UBR7, CREB1, HECA, ZNF506, LSM6, TP53INP1, FAR2, PDLIM1, GAB2, MIR2110, ODF2, TYMS, PYCR2,
DGKE, PPP1R15B, RAD51, ZC3H12B, ATF5, C12orf57, HP1BP3, C6orf163, IRF1, MYH3, CARD8, RNASEH2B, ZNF250, CMPK1, YPEL1, INKA1, RBL1, ZNF684, CD72, CTCF, CUEDC2, MIR3916, SGO1, LNP1, TRIM34,
MCM3, VASH2, NRF1, FANCD2OS, RBBP4, PNRC2, SMC2, ACRV1, KANK2, ZNF18, NAIP, SCAI, DEPP1, SNORD36C, NIN, PHOX2A, AKR1A1, NPIPB3, RIC1, LPIN2, IARS1, LIMD1, MBNL3, LIMD1-AS1, RASSF2,
SCN1B, E2F3, LOC339666, ZNF680, TRIM72, QTGAL, LOC100129216, TM9SF3, ZNF559-ZNF177, PDCD7, ASF1B, IFITM2, CYFIP2, SLC41A1, TAP1, H3P6, ECM1, HNRNPA3, PHLPP1, SNORA24, ZNF836, NUDT3, BUB3, LIN9, LOC285074,
LOC100507557, SMA4, MIR1226, MIER3, FANCD2, ARID4B, MLLT10, MSRA, ZNF813, ANKRD28, CSRP2, SNORA2C, TAF5L, ENOSF1, ZUP1, RPL7, HERC3, LOC728752, ANP32AP1, RNF138, SHOX2, ATP8A1, BTN3A3, ELOVL5, ZNF700,
CLEC2D, WASHC4, NUP133, UBE2T, LNPEP, MTERF3, TSNAX, SMG1P7, KDM2B, GCSAM, DENND1B, ZNF708, TIMM23B, CCNT2-AS1, SNORD73A, BRCA2, HIPK1, LINC00324, GNL3, VRK1, LOC100130691, TBC1D22B, LOC642441, CFAP58, MIR1244-2,
SUMO1P3, MCM10, CERS6, REST, SUZ12, CD22, ACTR2, CARD8-AS1, PABPC3, PGM5P2, AGAP6, HACD1, CENPF, BUB1, HHEX, ICE2, NPIPA5, CDC25A, CHD9, RANBP9, PGBD4, GAB3, PRPF38A, ZNF251, NARF-IT1,
TMEM121B, NR3C1, ZNF177, ASB14, NNT-AS1, MIS12, TAF1A, LOC100507564, GUSBP2, ZNF681, RMC1, RALBP1, ZRANB2, NUDT21, PPP2R5A, ZNF627, BTN3A1, MMP25, MIR4751, RABL2A, MPP1, KLHDC1, BRCA1, CD79A, CLASP2,
EFCAB13, TRPM7, TIFA, TRAPPC8, E2F8, MT-TM, NUP50, ADPRM, MYLK2, EFCAB5, PAXIP1, CSPP1, TRAF3IP2-AS1, GRAMD4, ZNF613, SLFNL1-AS1, MCM6, DNAI7, PSMB10, ULK4, ZNF41, ZNF445, LOC100130219, NR2C2, FOXN3,
OIP5-AS1, HNRNPD, XPO1, VHL, AHCTF1, SLC16A1-AS1, ICOSLG, GNPAT, AASS, ARMH1, ZNF610, FBXW4P1, FAM107B, TRAM1, BDH2, KIF2A, INCA1, USP28, ZNF709, ZNF16, ZNF92, NLRC3, CASP2, CPM, MEF2D,
TRIM68, AGPS, MTR, MIR3198-2, TSC22D4, ETV6, LYL1, PDCL, CNTF, MTRFR, KIF14, RMI1, LRRC37B, RGL1, PAXIP1-AS2, PDP2, KCTD18, BTN2A3P, WDR37, MIR3917, NRN1L, MCUB, JMJD1C, SIRT4, TNFRSF13C,
ITGB1BP2, WDR41, DLEU2L, MCMDC2, PPM1K, SMG1P2, LOC286437, HNRNPDL, KRABD5, SCAF11, MT-TI, PHTF1, ELF1, WRN, CGGBP1, GPCPD1, TRMT44, MT-TQ, ESAM, TMEM183BP, MIR4426, ARMC1, KLHL8, MOB1A, MMS22L,
TCEANC2, THAP9-AS1, PDE4A, NKD2, POLQ, FLACC1, IL17RE, ZNF451, FTO, B2M, HLA-F, SNHG6, SNORA84, NCKAP1L, PLXND1, CRLF3, PARGP1, CDADC1, RFX7, SLBP, RFX5, TMEM217, GNRHR, ATP6V1B2, SNHG3,
MAT2B, ATM, BNIP2, MRE11, ZNF816, DOK3, ABHD18, GMCL1, CARHSP1, CMTM3, RPS6, IMPA1, AP3M1, ZNF559, MAPKBP1, INPP5B, RBM6, SACM1L, SNORD6, AKNA, TSPAN7, RPL19P12, PLCB2, GAPVD1, CEP57L1,
FHL1, WDR82, SYNC, DYDC2, ZCCHC10, PCGF6, CAPN3, UPB1, ALG1L2, SAMD13, HVCN1, CDC40, MICAL1, ZNF704, TMEM268, DDX12P, CENPK, ANKMY1, SNRPE, FCMR, ZNF566, PSME1, EIF3E, PRG4, LOC100130357,
FSAF1, ZNF292, ARHGEF9, ATAD5, FHIP2A, SNORA33, SUV39H2, PWWP2A, SNORD59B, MTDH, TRABD, COX18, ZNF845, BUD13, DNA2, SLC2A5, TERT, VPS36, CYBC1, NPC1, SLC43A2, SNORD4A, PPP1R18, CASP7, DHRS4L1,
TSPOAP1-AS1, THUMPD2, MIR1279, SNORD45B, ZNF833P, ASPM, HELQ, ZNF678, TBX19, NUB1, ABCA11P, RIMS3, LDLRAP1, C22orf39, SNORD45A, TEC, LOC727896, SNORA20, NUCKS1, MGC16142, MIR1291, ZSCAN32, PROCA1, CHRNA10, PTPRCAP,
PI4KAP2, TTC39C, GPM6B, SATB1, ABRACL, PLCB1, SNORA27, RPA1, HLA-J, NFKB1, NLRX1, HNRNPH1, SSH2, MIR3651, API5, SMARCD2, TRUB1, HLA-B, OSCAR, ATAD2, KDM8, PABIR1, ZFAT-AS1, EIF4EBP3, RBM34,
ERO1B, ITPR1, HLA-C, TAS2R14, ZBED3, RRN3P3, HIGD1B, ABRAXAS1, ZNF550, ITGAE, MYO7A, ERAP2, LOC341056, SKA3, ZNF37A, ANXA2R, NAA80, PCBP1-AS1, WAPL, SMC5, ZRANB2-AS1, MIR570HG, ZNF510, TPT1-AS1, SMARCA2,
ZNF383, LOC648987, AGAP5, FBXO5, LOC100128361, DUSP6, ZNF654, PI4KAP1, SNORD58A, LOC100132352, SGSM3, ELAVL1, LOC642846, PMS2P2, LOC100093631, ZNF696, SMAP1, POLK, TMC6, RHOA, LOC100507250, PRPF39, SYCE1L, SYCE2, SLF1,
INE1, MATR3, FAM111A, SNORD10, ALMS1P1, TNFAIP3, IBTK, ADCY6, TIA1, TPD52, ZMYM2, SNORD12C, TUT4, WDR76, LIPT1, ESCO2, ZNF333, EIF3L, SNORD103A, CD27, CBL, SHLD1, LOC728743, RNF122, MTO1,
STX7, MIR1244-1, GNA15, ZNF625-ZNF20, PIK3R1, PLCG2, PMAIP1, SNORD38A, MAN1A1, KIF24, LOC100507071, GTF2B, ZNF614, DKFZP586I1420, CCDC69, RBM45, ZC3HAV1, TUBGCP3, MAPK14, KCNMB4, MIR4292, LSM14B, SHPRH, LCP1, AKAP12,
NFATC3, BRIP1, NFYA, TP53, MEF2A, PTPN6, SYNE3, KPNA3, UPF2, IREB2, PARP14, CATSPERE, WDPCP, ZNF823, COG2, ZNF785, ZC3H11A, DNAH6, NCAPG, KANSL3, MIR1306, GPALPP1, FGD5, ATG4C, CACNB2,
SNORD100, ZNF195, THOC3, MDM4, IPO5P1, RMND5A, AP1B1, LOC100129215, STMN1, ERICH1, B3GAT2, BCR, MIR3614, DCLRE1B, SNORA29, RAB3GAP1, YAF2, GMDS-DT, TRAF3IP3, ACSS1, SNORA57, C4orf46, BCL2, GEMIN2P2, ABI1,
JAK3, STK17B, CD74, CEP162, ACMSD, SKP1P2, HOMER1, TCAP, CHD3, TNKS2, ERV3-1, TAOK3, KLF12, SHISAL2B, N4BP2, MTBP, STAG2, FAM76B, CHD1, LOC100287497, SOWAHD, BCAT1, ZFAND1, NRL, ATAD2B,
PDIK1L, ZNF799, AASDH, MIR570, ARRDC2, SCCPDH, EGFL7, RABEP1, PRR4, NUP153, MRPL1, TTC9C, ARHGEF3, TMOD4, SNORD1A, N4BP2L2, LINC00921, FAM43A, RAD54L, SS18L2, NACA2, RUNX1, RPS11, KPNA1, ZNF57,
SP140, CFAP53, SNORD26, PSMB8, CKLF, ZFP1, OGA, CCNB1IP1, TNFAIP8, SNORD22, NARS2, OVOL3, TFIP11, RPS8, TIAL1, SWAP70, DPP8, LOC100288778, MT1F, ZNF7, URB2, CASP10, NAP1L1, EGLN1, RP2,
LOC653160, SCARNA22, NHLRC4, GHRL, SRP9, FYN, ZSCAN29, AIMP1, MIR939, PJVK, BAHCC1, SCAF8, RAD18, GPSM3, MPHOSPH9, MIR7-1, IQCB1, ZNF638-IT1, FBXO33, NLGN3, FOXO1, KIAA1586, SRGAP2, MIR3654, CATSPERZ,
C10orf143, TMEM131L, DIMT1, ZNF33A, SDHAP2, ZNF20, HMGN4, CUTC, CLEC4A, TTN, NPIPA2, ACADM, SNHG5, KLHL12, PLEKHO1, ANKRD13D, CCNE2, PHKB, ACAP1, NGFR, ZNF354B, SNORA44, C21orf58, LIX1L, ZCCHC8,
LOC100506538, SUZ12P1, SNORA48, CDH4, LOC100506544, SNAP23, CXCR5, ZIC2, ZFYVE27, SLC25A40, THAP9, SNORD31, TXNDC12, LOC100507316, IL4I1, RECK, TRANK1, ZNF567, TRAPPC2, ZBTB49, NUP54, UTP23, ZMYND12, CNTLN, GNMT,
USP34, NUP43, RPP30, IFI16, LOC100506127, SMAP2, SV2A, UBR5, ZNF174, FP6628, PMS1, CKLF-CMTM1, HEATR5B, SPDYA, MYBPC3, UBTF, TUBE1, BRF1, EIF3CL, OAS2, FERMT3, ZKSCAN4, CARMIL2, USP13, KNTC1,
RFTN1, LOC100506276, SLC12A5, PIAS1, PIP4K2B, YARS1, UBE2J1, SH3BGRL, LOC648771, SLFNL1, GGH, FNBP1, SARNP, ZNF75D, NCAPD2, ZNF140, TVP23A, PIGN, ZBED4, YTHDF2, GDI2, ZNF252P-AS1, TFB1M, DPH6, EIF2AK3,
XPOT, HLA-E, MTMR14, LGALS9, ARHGAP17, CEP83, MRPS28, LOC100508782, TPP2, CFP, FAM53B, MDC1, WASF2, RCBTB2, THAP2, PSME2, CCNY, ITM2C, HNRNPK, WAS, RAD52, TGS1, SASS6, FNDC8, DNAH1,
CSKMT, PRKCH, TLR9, CTPS1, MIR4712, ZNF322, LIPT2, SPATA24, CTRL, FNBP4, CLTCL1, SIDT1, SAPCD1, TOP1MT, CCZ1B, FBXO48, HAP1, LOC100130157, ASPRV1, MYH15, MTFR2, UBOX5-AS1, IRF2BP2, SLC25A42, CACNB4,
ACCS, RSBN1L, NSL1, DCAF17, LOC729088, CYTH1, CHRAC1, ZNF490, SREK1, ZNF160, WHAMMP1, WDCP, VPS39, DIS3L, ERCC6L2, RAD21, LRR1, ORC2, SNORD98, UBXN4, RBM5, CD27-AS1, N4BP2L2-IT2, LINC00663, CCDC174,
VPS4B, NID2, CD99P1, RBM22, ITGB2, TEX19, BCAS4, SLC25A53, IDH1-AS1, ZNF324B, USF1, LOC644961, XRN1, CYP2R1, CORT, ZBTB11, TOPBP1, STK10, ING4, NUFIP1, NPAT, EMILIN1, TOMM20, RAP1GAP2, MARCHF7,
R3HDM1, PCNA, LIG1, RTN4R, CLPX, LPAR5, MYO1F, LCK, ANKRD44, SPRTN, SDHAF4, STIM2, CEP192, SENP7, LOC100293704, GRIN1, PUS10, SNORD15A, LONRF1, PMCH, NPIPA3, PARPBP, FLJ44635, SHOC2, DORIP1,
APLF, ZNF571, AKAP17A, ZNF555, C8orf33, EIF2B3, LOC100507306, DCP1A, LOC100506639, ANKRD49, C8orf44-SGK3, KIF9-AS1, PSTK, NCAPD3, TMEM117, MAN1C1, ZNF561-AS1, PRDM10-DT, CD99, ASMTL-AS1, EFL1, SGK3, CSNK2A3, LOC100507412, RNGTT,
RUMY4, FBXW7, DCAF12, CHD7, MED4, PGGHG, ADAT2, MYBPC2, AGER, KCTD20, ADA, PAK2, CYB5R4, SNORA23, LOC100506730, ZNF765, ST3GAL1, PPP2R1B, CCDC117, GDF11, RBM5-AS1, LOC100288637, MBTD1, TONSL, PPP3R1,
CEP170, GTF2IRD2P1, SNORA73B, IRAG1, FGFR1OP2, ZNF852, MLANA, CDKL3, RPL11, C1QTNF3, ZNF431, TRA2B, CELF6, RAPGEF4, ZNF782, FDX1, SMAD1, CCNT2, TMEM263, BCL6B, SCARNA9, ETNK1, VAMP1, XBP1, GNB5,
MIR4667, CARS1, CNTRL, BORCS6, KMT2E, ZNF808, PATL2, YTHDC1, SNORD104, ARHGAP45, EAF1, MSH5, NPR1, TMED6, MPIG6B, SEC31B, NSUN4, ZNF761, SOX7, HSD17B6, ZFP14, NKAPD1, RBBP5, BLMH, ALDH5A1,
LIMD2, LOC100506804, SEPTIN1, LOC654841, INTS2, KANK3, RPS10P7, SNORD102, TDP1, DPH3P1, SNORD19B, CHEK2, METTL14, LOC100128288, TOP1P1, ZNF34, ABCG5, MED1, VIRMA, ZNF837, ZNF512, SEPSECS, GGA2, DGLUCY, FAM13A-AS1,
SOX4, RPL30, ZNF432, BTN3A2, ZNF814, IRF2, WASF1, KAT6B, ZNF619, PCM1, LINC01023, KATNBL1P6, MAP3K7CL, SERINC5, ZNF563, LOC100506551, ZNF441, RABL3, DEF6, LRRC39, ARIH1, GALNT1, AIDA

Low expression (130):
- ZNF180 (zinc finger protein 180)
- MUL1 (mitochondrial E3 ubiquitin protein ligase 1)
- STXBP5 (syntaxin binding protein 5)
- DBIL5P (diazepam binding inhibitor-like 5, pseudogene)
- RYK (receptor like tyrosine kinase)
- UQCC2 (ubiquinol-cytochrome c reductase complex assembly factor 2)
- IMMP2L (inner mitochondrial membrane peptidase subunit 2)
- TSNARE1 (t-SNARE domain containing 1)
- FKBP4 (FKBP prolyl isomerase 4)
- NGRN (neugrin, neurite outgrowth associated)
- LOC642852
- EHD4 (EH domain containing 4)
- LINC00467 (long independently transcribed non-coding RNA 467)
- CASC2 (cancer susceptibility 2)
- MKKS (MKKS centrosomal shuttling protein)
- ECE1 (endothelin converting enzyme 1)
- CHPF (chondroitin polymerizing factor)
- LOC100128979
- EPN2 (epsin 2)
- LACTB2 (lactamase beta 2)
- SNHG11 (small nucleolar RNA host gene 11)
- MAPRE3 (microtubule associated protein RP/EB family member 3)
- ASTN2 (astrotactin 2)
- PLEC (plectin)
- SMKR1 (small lysine rich protein 1)
- TMEM198 (transmembrane protein 198)
- EPB41L1 (erythrocyte membrane protein band 4.1 like 1)
- RELL2 (RELT like 2)
- SSR3 (signal sequence receptor subunit 3)
- SIKE1 (suppressor of IKBKE 1)
- IFT43 (intraflagellar transport 43)
- DUSP3 (dual specificity phosphatase 3)
- UNG (uracil DNA glycosylase)
- SLC25A51 (solute carrier family 25 member 51)
- SPR (sepiapterin reductase)
- KCTD1 (potassium channel tetramerization domain containing 1)
- PTPRU (protein tyrosine phosphatase receptor type U)
- B9D1 (B9 domain containing 1)
- SRXN1 (sulfiredoxin 1)
- NDFIP1 (Nedd4 family interacting protein 1)
- LMNA (lamin A/C)
- SLC30A9 (solute carrier family 30 member 9)
- FAM50A (family with sequence similarity 50 member A)
- SLX4IP (SLX4 interacting protein)
- PLEKHH1 (pleckstrin homology, MyTH4 and FERM domain containing H1)
- SLC35G1 (solute carrier family 35 member G1)
- NEIL3 (nei like DNA glycosylase 3)
- BAG3 (BAG cochaperone 3)
- SPHAR
- NPRL3 (NPR3 like, GATOR1 complex subunit)
- GNPDA1 (glucosamine-6-phosphate deaminase 1)
- RHOBTB2 (Rho related BTB domain containing 2)
- STUB1 (STIP1 homology and U-box containing protein 1)
- TMEM86A (transmembrane protein 86A)
- IRF2BPL (interferon regulatory factor 2 binding protein like)
- TRIM32 (tripartite motif containing 32)
- PIGH (phosphatidylinositol glycan anchor biosynthesis class H)
- ARPIN-AP3S2 (ARPIN-AP3S2 readthrough)
- BTG3 (BTG anti-proliferation factor 3)
- VTI1B (vesicle transport through interaction with t-SNAREs 1B)
- VPS37C (VPS37C subunit of ESCRT-I)
- NEK11 (NIMA related kinase 11)
- GPR153 (G protein-coupled receptor 153)
- KPNA4 (karyopherin subunit alpha 4)
- DIXDC1 (DIX domain containing 1)
- PRPS2 (phosphoribosyl pyrophosphate synthetase 2)
- DUSP8 (dual specificity phosphatase 8)
- METRN (meteorin, glial cell differentiation regulator)
- DYNLT3 (dynein light chain Tctex-type 3)
- CYSTM1 (cysteine rich transmembrane module containing 1)
- STK32C (serine/threonine kinase 32C)
- OAT (ornithine aminotransferase)
- RHPN2 (rhophilin Rho GTPase binding protein 2)
- FAM177A1 (family with sequence similarity 177 member A1)
- TGFBR3L (transforming growth factor beta receptor 3 like)
- CSPG5 (chondroitin sulfate proteoglycan 5)
- PECR (peroxisomal trans-2-enoyl-CoA reductase)
- DGAT2 (diacylglycerol O-acyltransferase 2)
- STK4-DT (STK4 divergent transcript)
- UGGT2 (UDP-glucose glycoprotein glucosyltransferase 2)
- SLC49A3 (solute carrier family 49 member 3)
- C11orf24 (chromosome 11 open reading frame 24)
- LRRC75B (leucine rich repeat containing 75B)
- ZC2HC1A (zinc finger C2HC-type containing 1A)
- PDLIM5 (PDZ and LIM domain 5)
- GALNT11 (polypeptide N-acetylgalactosaminyltransferase 11)
- DLGAP4 (DLG associated protein 4)
- DHDH (dihydrodiol dehydrogenase)
- SMC5-DT (SMC5 divergent transcript)
- ARHGEF12 (Rho guanine nucleotide exchange factor 12)
- DTD1 (D-aminoacyl-tRNA deacylase 1)
- MISO1 (mitochondrial inner membrane subdomain organizer 1)
- AP3S2 (adaptor related protein complex 3 subunit sigma 2)
- TSR3 (TSR3 ribosome maturation factor)
- VANGL1 (VANGL planar cell polarity protein 1)
- RARS1 (arginyl-tRNA synthetase 1)
- ZDHHC14 (zDHHC palmitoyltransferase 14)
- EIF2B2 (eukaryotic translation initiation factor 2B subunit beta)
- NAXD (NAD(P)HX dehydratase)
- FAM222B (family with sequence similarity 222 member B)
- AKT1S1 (AKT1 substrate 1)
- LINC00526 (long independently transcribed non-coding RNA 526)
- DUSP5 (dual specificity phosphatase 5)
- KLF10 (KLF transcription factor 10)
- CCDC71 (coiled-coil domain containing 71)
- YES1 (YES proto-oncogene 1, Src family tyrosine kinase)
- TRIQK (triple QxxK/R motif containing)
- JMJD8 (jumonji domain containing 8)
- NICOL1 (NELL2 interacting cell ontogeny regulator 1)
- OTUB2 (OTU deubiquitinase, ubiquitin aldehyde binding 2)
- ATP6V0A1 (ATPase H+ transporting V0 subunit a1)
- MORC4 (MORC family CW-type zinc finger 4)
- RAB4A (RAB4A, member RAS oncogene family)
- PLBD2 (phospholipase B domain containing 2)
- WWC1 (WW and C2 domain containing 1)
- SKI (SKI proto-oncogene)
- ABR (ABR activator of RhoGEF and GTPase)
- ARHGEF26 (Rho guanine nucleotide exchange factor 26)
- CEBPD (CCAAT enhancer binding protein delta)
- TLE3 (TLE family member 3, transcriptional corepressor)
- SRGAP1 (SLIT-ROBO Rho GTPase activating protein 1)
- SACK1G (scaffolding CK1 anchoring protein G)
- PLPPR2 (phospholipid phosphatase related 2)
- TOB2P1 (transducer of ERBB2, 2 pseudogene 1)
- DHCR24 (24-dehydrocholesterol reductase)
- AP1S1 (adaptor related protein complex 1 subunit sigma 1)
- PGPEP1 (pyroglutamyl-peptidase I)
- ENTPD7 (ectonucleoside triphosphate diphosphohydrolase 7)
- FAAP20 (FA core complex associated protein 20)
- PARD6G-AS1 (PARD6G antisense RNA 1)
